# protein-L-histidine N-tele-methyltransferase activity (GO:0018064)

Organism: Homo sapiens
Source: miEAA, GO Annotations indirect mature

microRNAs (22):
- hsa-miR-455-3p
- hsa-miR-128-3p
- hsa-miR-216a-3p
- hsa-miR-558
- hsa-miR-30c-5p
- hsa-miR-4487
- hsa-miR-642b-3p
- hsa-miR-3681-3p
- hsa-miR-320a-3p
- hsa-miR-34a-5p
- hsa-miR-4252
- hsa-miR-1227-3p
- hsa-miR-6516-5p
- hsa-miR-532-3p
- hsa-miR-30b-5p
- hsa-miR-6730-3p
- hsa-miR-642a-3p
- hsa-miR-3160-3p
- hsa-miR-30d-5p
- hsa-miR-30a-5p
- hsa-miR-6499-3p
- hsa-miR-30e-5p
